TIGD4 (tigger transposable element derived 4)
Homo sapiens, ChEA3 tissue library, prostate

Content: genes co-expressed with the factor in samples of this tissue

Co-expressed genes (300):
NKAPL ZNF603P PRSS45P RP11-379K17.5 ADRA1B RP11-38C17.1 TMIE SPATA9 ZKSCAN8P1 UGT3A2 RPLP1P6 TAFA1 AC069257.6 TM4SF19-DYNLT2B SPINK8 LTC4S GPR150 RP11-252I14.2 CETN4P LRRC14B AFP AC010468.1 CTC-224D3.1 LMX1A RP11-427P5.3
IL4 RP1-13D10.3 TOB2P1 PCARE ROPN1L NEU4 AC009014.3 CR1L RP11-668G10.2 ITLN1 HK3 ZNF300P1 AC019206.1 ATP2B2 TRIM54 SUCNR1 C6orf52 PLSCR2 AC011380.8 TEX56P TLR9 AC016577.1 AC013439.4 C5orf58 GYPE
RP5-966M1.4 CCR8 CTD-2195M15.1 NAT8B ZKSCAN4 CTD-2015H6.2 FOXD4L1 RP1-130G2.1 SEPHS2P1 ZNF366 AC007919.18 DEFA8P RPS3AP5 RPL7P18 RPSAP22 PLAC8L1 RP11-798K23.5 NCF1C TRBV6-5 TSPO2 RP11-116B13.1 LRRC53 DOK3 BTN1A1 TRIM10
PCDHB4 GPA33 GUSBP4 TEX44 HMGB3P3 RP11-365F18.1 CD200R1 SLC34A1 LRIT3 ZNF602P DDTP1 SLC6A7 PROK2 MTCO3P9 SLCO4C1 GPBAR1 TMED11P RP11-72M10.4 P2RY13 RFESD AC007679.4 GPR15 AC132008.1 RHAG GAPT
RP11-652G5.2 RP11-669B18.1 PRRT4 RP1-199J3.5 SPATA45 RP3-347M6.1 LARP1P1 PKLR PF4 TRIM15 TPT1P5 ZNF732 TRBV19 RP11-466G12.2 DCLK3 ANKDD1B CFAP184 KLKB1 RASL11B BNIP3P11 HESX1 CCL26 FRMD1 C3orf49 WBP1LP2
GDF9 RP11-411B10.4 NAT8 ANK1 AL672296.1 CAMP PAQR9 PRKAG3 CTB-2L9.1 CLCN1 C1QTNF2 XCL2 PITX2 LY6G6F TMED10P2 CLEC5A EMC3 AC010733.5 RP11-177C12.1 CXCR1 NCR3 TMCC2 GYPA RP11-478C6.6 NHLRC1
RP11-532F6.2 RP11-395C3.1 ABC7-481722F1.1 CRYGN TREML1 MYOZ3 ACTBP8 PCDHB18P RP11-397E7.4 RPL12P21 ROPN1 RPL15P3 DKK2 GIMAP1-GIMAP5 HSPA8P15 RPL21P44 NRROS MTLN C3orf22 COX17 UQCC5 TREML4 TREML3P TIMD4 RP11-651P23.2
SHISAL2B SHOX2 C1GALT1C1L SOFU1 LTO1P1 TIMP4 IL38 AC009060.2 PPBP AC068134.10 RXRG NMNAT3 GUSBP6 ARPP21 RPS20P4 MUSTN1 BTLA CD244 AL121657.4 YIPF7 FAM162B RP11-281O15.7 RP11-83A24.1 YBX1P4 DNAJC19
CLEC3B NLRC4 CICP3 CFAP100 SPMIP2 HMGB3P22 RP11-501M7.1 CRHBP BTNL8 AL358852.1 RP3-525L6.2 AC110615.1 SMCO1 CKMT2 M1AP LTA PDCL3P4 FOSL1P1 NCF1B PRSS42P AC096582.9 AC009237.2 CATSPER3 MKRN2OS KLHL40
NT5DC4 SPTA1 THEMIS TRIM61 RPL17P17 GZMA LY86 RP5-966M1.5 FBXO40 STRADB RP11-490G8.1 GCA NCF1 CCDC110 TICAM2 RP5-966M1.7 MYL3 RPS3AP25 GAPDHP42 TNFRSF10C ATP6V1G2 RP11-432B6.1 MEGF10 DUSP26 AC008592.3
AC012358.4 PTCRA IL17B CRIP3 IP6K3 GLYAT COL23A1 ARHGAP42P5 SPZ1 RPL29P11 HRH2 TTC23L TIFAB TMOD4 ANKRD23 TNNI1 STYXL2 RP11-460N20.7 MICD SHISA4 DEFA4 ZBTB49 PCDHGA3 MAS1L NDUFB3
PXT1 MRPL33 EN1 STK32B KLHL31 S100A1 APOBEC2 CLDN22 SLC25A4 SNCB CHST13 OR7E59P RAB44 TXLNB RP11-373N24.2 SLC4A9 BST1 RP11-731C17.1 CYCSP12 MEOX2 RP11-690C23.3 MSGN1 PPP1R3G AC092578.1 RP4-771M4.2
